# ZNF215 (zinc finger protein 215)

Organism: Homo sapiens
Source: ChEA3 tissue library, hematopoietic
Content: genes co-expressed with the factor in samples of this tissue

Co-expressed genes (300):
NANOG, AC111200.2, CA5A, PRR19, FAM124A, TLCD2, RPS3AP5, DENND2A, WNT9B, CHST6, SLC29A4, AC110926.4, PCDHB1, RP11-124D2.7, TMEM130, CTC-281F24.3, ZNF774, GGT6, HAP1, FER1L4, USHBP1, NPHP1, HAMP, MOGAT3, LRIG2,
RNF207, A2ML1, RPL7L1P5, RP11-586D19.1, TACC2, NPFFR1, IQANK1, LRRC2, RPL3P2, PRSS27, TSPAN10, ZNF843, TNNT2, ZNF969P, MOBP, RP11-215D10.1, ADAMTS4, PDE4C, CA14, HMGB1P39, RP1-278E11.3, LGI1, SSTR2, EEF1A1P11, TMEM156,
PCDHA9, RBM20, PRR27, RPS3AP26, KCTD19, C5AR2, AL365202.1, SULT2A1, KB-1980E6.2, ZNF713, ESR2, RP11-267J23.1, SH2D3A, CTB-134H23.3, BMPR1A, CHST5, RP11-16F15.2, FFAR2, CCL16, RP11-15G8.1, RP5-961K14.2, RIMS2, SLC60A2, DNAL1, SLC24A2,
MAPT, TCF23, IGKV2D-36, RP11-627K11.1, CCDC27, SNX29P2, RP11-355O1.7, VSTM4, PRKN, CTC-543D15.1, ZNF793, RPL7AP66, PCDHGA8, RP11-484L7.1, CAMK2B, RPL21P119, AFG2A, ATP6V0D2, BICDL1, PGBD5, AC010468.1, CCDC40, CFAP74, TSLIG3C, OTUD6A,
FAM218BP, IGFL4, MYH7B, SLC16A10, ZNF114P1, SLC28A2, CTB-147N14.7, RP5-1193P9.2, RP11-529J17.5, FXYD6P3, RP11-17E15.1, RP11-483E23.12, RP11-536P16.11, RP11-627K11.5, AC005042.1, AC006499.9, AC007322.5, AC008622.1, AC008641.1, AC011380.1, AC012363.1, AC016734.1, AC018902.1, AC022210.1, AC026449.1,
AC055866.1, AC069499.1, AC073130.2, AC091304.1, AC098784.1, AC104581.1, AC105009.1, AC126407.1, AL049872.1, AL138751.1, AL158839.1, AL356135.1, AP001888.1, CR759815.1, CR847794.1, CT476828.15, CT476828.7, CT476828.8, CTD-2031P19.4, GU182354.5, GU182358.3, HCG19P, IGHD1-1, IGHD1-14, IGHD1-20,
IGHD1-26, IGHD1-7, IGHD1OR15-1A, IGHD1OR15-1B, IGHD2-21, IGHD4-11, IGHD4-17, IGHD4-23, IGHD4-4, IGHD4OR15-4A, IGHD4OR15-4B, IGHD5-12, IGHD5-18, IGHD5-24, IGHD5-5, IGHD5OR15-5A, IGHD5OR15-5B, IGHD6-13, IGHD6-19, IGHD6-25, IGHD6-6, IGHD7-27, IGHV1OR16-2, IGHVIII-22-2, KRT18P53,
NMTRS-TGA3-1, RP1-66C13.2, RP11-145M9.2, RP11-157B13.10, RP11-23E10.5, RP11-324E6.8, RP11-395E19.5, RP11-432M8.4, RP11-435I10.6, RP11-467N20.8, RP11-552E4.4, RP6-166C19.17, RP6-166C19.18, RP6-166C19.20, RP6-166C19.23, RPL41P5, TRBD1, TRDD1, TRDD2, TRDD3, TSPY16P, USP9YP22, USP9YP24, WI2-1043J20.1, CH17-184J24.5,
GS1-388B5.8, AC087651.1, TSPY21P, IGHVII-62-1, KSR2, AC087499.8, AC063956.1, AC063956.2, CTD-2057D4.2, RP11-507A3.1, CT47A6, RP13-177J6.1, RP13-177J6.2, RP1-37N7.7, TRAPPC2P9, RP11-105L10.1, ELOCP13, DUX4L12, CTD-2579N5.4, RP11-485B17.12, RP11-42I10.3, TSPY18P, TSPY19P, KRTAP9-11P, CYP3A137P,
ARPIN, GU182354.3, AC009947.2, AC006335.10, CH17-223I5.7, RP4-608O15.3, RP11-1236K1.11, RP11-790L1.3, RP13-585F24.1, KRTAP5-14P, AC010154.2, RP11-492L8.1, AL135842.1, RP11-153F5.2, SAMD5, AP000351.4, KSR1P1, RP6-166C19.12, RP6-166C19.13, RP6-166C19.15, RP6-166C19.16, RP6-166C19.19, RP6-166C19.21, DRAXIN, REXO1L4P,
GTF2IRD1, PRAMEF28P, RP11-564H18.1, RP1-202I21.3, RP11-568A7.1, RPS27AP14, RP11-932O9.3, RP1-232L24.5, SLC25A1P2, DACT3, RP11-160K17.1, AC137527.2, RP11-1437A8.7, RP11-23E10.7, RP5-1014O16.9, ELOCP5, RP11-373F14.2, RP11-20O24.4, GU182353.5, RP11-657G5.2, RPS24P8, RPSAP12, MYO15A, PROM2, CYP3A43,
RP11-167H9.1, ELOCP4, RPL7P6, CTD-2194M22.1, PLA2G12AP2, AGPAT5P1, GU182355.5, RP5-901A4.5, OR9G2P, ZNF599, RP11-726G23.8, RP1-138A5.2, RP11-700E23.3, RP1-209B9.2, RP1-107N3.2, AC007557.5, RP11-510N19.3, RP11-144A16.4, EEF1A1P19, RP11-521D12.4, RP1-296G17.3, RP11-75A5.1, GU182352.6, RP11-450H5.4, AC004386.3
